LY 225910
Homo sapiens, Probes & Drugs

Targets (5):
- CCKBR (cholecystokinin B receptor): biochemical pActivity 7.09
- CYP1A2 (cytochrome P450 family 1 subfamily A member 2): biochemical pActivity 5.1
- CYP3A4 (cytochrome P450 family 3 subfamily A member 4): biochemical pActivity 5.4
- MAPT (microtubule associated protein tau): biochemical pActivity 5.0
- TSHR (thyroid stimulating hormone receptor): biochemical pActivity 4.4
